# optic chiasma development (GO:0061360)

Organism: Homo sapiens
Source: miEAA, GO Annotations indirect mature

microRNAs (28):
- hsa-miR-1207-5p
- hsa-miR-1237-5p
- hsa-miR-1321
- hsa-miR-2277-5p
- hsa-miR-3148
- hsa-miR-3184-5p
- hsa-miR-423-5p
- hsa-miR-4270
- hsa-miR-4441
- hsa-miR-4488
- hsa-miR-4649-5p
- hsa-miR-4688
- hsa-miR-4697-5p
- hsa-miR-4739
- hsa-miR-4756-5p
- hsa-miR-4763-3p
- hsa-miR-486-3p
- hsa-miR-5090
- hsa-miR-570-3p
- hsa-miR-6721-5p
- hsa-miR-6729-5p
- hsa-miR-6743-5p
- hsa-miR-6754-5p
- hsa-miR-6775-5p
- hsa-miR-6805-5p
- hsa-miR-7106-5p
- hsa-miR-744-5p
- hsa-miR-766-5p
